Phenotype: increased glycogen catabolism rate
Species: Mus musculus
Database: Mouse Genome Informatics, Mammalian Phenotype annotations of single-gene genotypes
Description: increased breakdown of this highly branched polysaccharide composed of glucose subunits; glycogen is the major carbohydrate storage form in the body
Identifier: MP:0002714
Synonyms: increased glycogenolysis
Parent terms: is a abnormal glycogen catabolism

Genes whose perturbation gives this phenotype (2):
- Gys1 (glycogen synthase 1, muscle): Gys1<tm1.1Arte>/Gys1<tm1.1Arte> PMID:21035757
- Ckm (creatine kinase, muscle): Ckm<tm1Bew>/Ckm<tm1Bew> PMID:8358791
